# METHACYCLINE HYDROCHLORIDE

Organism: Homo sapiens
Source: Probes & Drugs

Targets (9):
- FFP: biochemical pActivity 4.55
- TDP1 (tyrosyl-DNA phosphodiesterase 1): biochemical pActivity 6.35
- HSD17B10 (hydroxysteroid 17-beta dehydrogenase 10): biochemical pActivity 5.5
- THRB (thyroid hormone receptor beta): biochemical pActivity 4.75
- HPGD (15-hydroxyprostaglandin dehydrogenase): biochemical pActivity 5.0
- KDM4E (lysine demethylase 4E): biochemical pActivity 5.8
- FBXO3 (F-box protein 3): biochemical pActivity 5.0
- LMNA (lamin A/C): biochemical pActivity 8.49
- RECQL (RecQ like helicase): biochemical pActivity 5.35
